# osteoblast differentiation

Organism: Xenopus laevis
Source: Gene Ontology annotations
Aspect: biological process
Evidence codes: IEA electronic annotation; ISA sequence alignment; ISS sequence or structural similarity

The process whereby a relatively unspecialized cell acquires the specialized features of an osteoblast, a mesodermal or neural crest cell that gives rise to bone.

Genes annotated directly (2):
- fgf9.S (fibroblast growth factor 9 S homeolog): acts upstream of or within, ISA PMID:16219985
- lgr4.S (leucine-rich repeat containing G protein-coupled receptor 4 S homeolog): acts upstream of or within, ISS

Genes annotated directly: acts upstream of or within, IEA (7):
- bmp3.L (bone morphogenetic protein 3 L homeolog)
- bmp3.S (bone morphogenetic protein 3 S homeolog)
- sp7.S (Sp7 transcription factor S homeolog)
- gdf10.L (growth differentiation factor 10 L homeolog)
- bmpr2.S (bone morphogenetic protein receptor type II S homeolog)
- runx2.L (RUNX family transcription factor 2 L homeolog)
- sp7.L (Sp7 transcription factor L homeolog)

Identifier: GO:0001649
Synonyms: osteoblast cell differentiation
Parent terms: is a cell differentiation; part of ossification
